Organism: Mus musculus
Source: Alliance of Genome Resources disease annotations
Evidence codes: IEA electronic annotation

Associated genes (1):
- Fgf10 (fibroblast growth factor 10): implicated via orthology, IEA based on FGF10 (Hsa)

Disease: lacrimoauriculodentodigital syndrome 3
A LADD syndrome that is characterized by aplasia, atresia or hypoplasia of the lacrimal and salivary systems, cup-shaped ears, hearing loss, and dental and digital anomalies and that has material basis in heterozygous mutation in the FGF10 gene on chromosome 5p12.
Identifier: DOID:0081372
Synonyms: Lacrimo-auriculo-dento-digital syndrome 3; LADD3; LADD Syndrome 3
Parent terms: is a autosomal dominant disease; is a LADD syndrome
